Organism: Caenorhabditis elegans
Source: WormEnrichr library Coexpression Predicted GO Molecular Function 2018
Set type: genes predicted for the term from their co-expression with genes already linked to it

Genes (71):
- atat-2 (Alpha-tubulin N-acetyltransferase 2)
- sox-3 (Transcription factor sox-3)
- cwn-1 (Protein Wnt-1)
- F47G4.4 (WD_REPEATS_REGION domain-containing protein)
- sym-2 (RNA-binding protein sym-2;RRM domain-containing protein)
- syg-2 (Nephrin;Synaptogenesis protein syg-2)
- unc-3 (Transcription factor unc-3)
- dep-1 (Receptor-type tyrosine-protein phosphatase dep-1)
- ceh-22 (Homeobox domain-containing protein;Homeobox protein ceh-22)
- elt-6 (Transcription factor elt-6)
- eya-1 (Protein phosphatase eya-1)
- efn-2 (Ephrin RBD domain-containing protein)
- syd-9 (Zinc finger protein syd-9)
- rbx-2 (RING-box protein 2)
- atf-2 (Transcription factor atf-2)
- nab-1 (Neurabin-1)
- osg-1 (Rho guanine nucleotide exchange factor osg-1)
- Y67D8C.9 (Aminopeptidase)
- C27F2.10 (PCI domain-containing protein 2 homolog)
- hmp-1 (Alpha-catenin-like protein hmp-1;Vinculin)
- syd-2 (Liprin-alpha)
- cwn-2 (Protein Wnt-2)
- aqp-2 (Aquaporin-9)
- twk-31 (Potassium channel domain-containing protein)
- mec-8 (RRM domain-containing protein)
- sfrp-1 (NTR domain-containing protein;Secreted frizzled-related protein 1;Secreted frizzled-related protein 5-like)
- Y47D3A.1 (F-box C protein)
- rhgf-2 (DH domain-containing protein)
- rabr-1 (RAB family)
- daf-19 (RFX-like transcription factor daf-19)
- gldi-4 (ZZ-type domain-containing protein)
- mps-2 (MiRP K channel accessory Subunit)
- rga-2 (Rho GTPase-activating protein 20)
- klp-11 (Kinesin-like protein)
- kin-32 (Inactive tyrosine-protein kinase kin-32)
- egl-46 (Transcription factor egl-46)
- ttx-1 (Homeobox protein ttx-1)
- mig-2 (Ras-related C3 botulinum toxin substrate 1;Signal recognition particle protein)
- C49H3.3 (UPF0642 protein YBL028C)
- atgp-1 (Aamy domain-containing protein;alpha-glucosidase)
- ldb-1 (LIM domain-binding protein 1;LIM interaction domain-containing protein)
- ceh-34 (Homeobox protein ceh-34)
- syd-1 (Rho GTPase-activating protein syd-1)
- mig-15 (Serine/threonine-protein kinase mig-15)
- rrc-1 (GTPase-activating protein rrc-1)
- tub-1 (Tubby protein homolog 1)
- cst-1 (Serine/threonine-protein kinase cst-1 37kDa subunit)
- marc-4 (RING-CH-type domain-containing protein)
- tth-1 (Thymosin beta)
- wdr-60 (WD Repeat protein)
- ceh-48 (One cut domain family member)
- ttyh-1 (Protein tweety homolog 1)
- atf-6 (Transcription factor atf-6 homolog)
- unc-129 (BMP-like protein unc-129)
- rgs-1 (RGS domain-containing protein;Regulator of G-protein signaling rgs-1)
- BE10.3 (FTH domain-containing protein)
- F14B4.1 (EGF-like domain-containing protein)
- Y105E8B.9 (Beta-glucuronidase)
- strm-1 (Sterol 4-C-methyltransferase strm-1)
- hbl-1 (C2H2-type domain-containing protein;Hunchback-like protein)
- ceh-20 (Homeobox protein ceh-20)
- grdn-1 (Girdin homolog)
- abl-1 (F-actin binding domain-containing protein;Tyrosine-protein kinase;Tyrosine-protein kinase abl-1)
- suf-1 (Suppressor of forked domain-containing protein)
- pros-1 (Homeobox protein prospero homolog 1)
- mkk-4 (MAP kinase kinase mkk-4)
- lin-39 (Homeobox protein lin-39)
- mapk-15 (Mitogen-activated protein kinase 15)
- lsy-2 (Zinc finger protein lsy-2)
- goa-1 (Guanine nucleotide-binding protein G(o) subunit alpha)
- tbb-4 (Tubulin beta-4 chain)

Gene set: kinase inhibitor activity (GO:0019210)
